# Stat4 (signal transducer and activator of transcription 4)

Organism: Mus musculus
Source: TFLink, small-scale evidence

Targets (7):
- Nanos2 (nanos C2HC-type zinc finger 2): inferred by curator [TRRUST]; PMID 29087512, 15459017
- Irf4 (interferon regulatory factor 4): chromatin immunoprecipitation assay, inferred by curator [GTRD, TRRUST]; PMID 16272311, 29087512, 27924024
- Prdx3 (peroxiredoxin 3): chromatin immunoprecipitation assay, inferred by curator [GTRD, TRRUST]; PMID 29087512, 14660657, 27924024
- Ifng (interferon gamma): chromatin immunoprecipitation assay, inferred by curator [GTRD, TRRUST]; PMID 14734615, 11801649, 29087512, 27924024, 15459017, 24415943
- Nos2 (nitric oxide synthase 2, inducible): chromatin immunoprecipitation assay, inferred by curator [GTRD, TRRUST]; PMID 29087512, 27924024, 15459017
- Il18r1 (interleukin 18 receptor 1): chromatin immunoprecipitation assay, inferred by curator [GTRD, TRRUST]; PMID 29087512, 27924024, 17380127
- Tbx21 (T-box 21): chromatin immunoprecipitation assay, inferred by curator [GTRD, TRRUST]; PMID 29087512, 17575072, 27924024
